# tail (part 3 of 4)

Organism: Mus musculus
Source: Alliance of Genome Resources curated wild-type expression
Aspect: anatomical structure
Further genes annotated only to more specific terms: 565

Genes expressed here, continued:
- Plod3 (procollagen-lysine, 2-oxoglutarate 5-dioxygenase 3): (TS15, RNA in situ) PMID:16996725; (TS22, RNA in situ) PMID:14681479
- Tbr1: (TS22, RNA in situ) PMID:14681479
- Rbm4: (TS22, RNA in situ) PMID:14681479
- Son: (TS22, RNA in situ) PMID:14681479; (TS22, RNA in situ) PMID:12466854
- Erh: (TS22, RNA in situ) PMID:14681479
- Wnt2b: (TS19, RNA in situ) PMID:35831952; (TS15, RNA in situ) PMID:35831952
- Grb10: (TS23, RNA in situ) PMID:21267068
- Rora: (TS22, RNA in situ) PMID:14681479; (TS22, RNA in situ) PMID:17953485
- Phf6: (TS23, RNA in situ) PMID:21267068
- P4hb: (TS22, RNA in situ) PMID:14681479
- Ntf3: (TS22, RNA in situ) PMID:14681479
- Msx2: (TS16, RNA in situ) PMID:11861914
- Gpi1: (TS22, RNA in situ) PMID:14681479
- Ifit2: (TS22, RNA in situ) PMID:14681479
- Dnajb9: (TS22, RNA in situ) PMID:14681479
- Penk: (TS22, RNA in situ) PMID:14681479
- Nudc: (TS22, RNA in situ) PMID:14681479
- Ndufb8: (TS22, RNA in situ) PMID:14681479
- Rnf149: (TS22, RNA in situ) PMID:14681479
- Rhobtb3: (TS23, RNA in situ) PMID:21267068
- Mmp11: (TS24, RNA in situ) PMID:7743938; (TS25, RNA in situ) PMID:7743938; 4 more
- Mcts2: (TS15, RNA in situ) PMID:24063864
- Cntn3: (TS22, RNA in situ) PMID:14681479
- Tnnt3: (TS21, RNA in situ) PMID:11331973; (TS20, RNA in situ) PMID:11331973
- Ssbp2: (TS23, RNA in situ) PMID:21267068
- Stk38: (TS22, RNA in situ) PMID:14681479
- Agpat3: (TS22, RNA in situ) PMID:14681479
- Atp5f1d: (TS22, RNA in situ) PMID:14681479
- Pklr: (TS22, RNA in situ) PMID:14681479
- Pla2g4e: (TS22, RNA in situ) PMID:14681479
- Mustn1: (TS19, RNA in situ) PMID:19410023
- Mmp17: (TS22, RT-PCR) PMID:28926609; (TS20, RT-PCR) PMID:28926609; 1 more
- Hmox1: (TS22, RNA in situ) PMID:14681479
- Ndufs1 (NADH:ubiquinone oxidoreductase core subunit S1): (TS22, RNA in situ) PMID:14681479
- Nfs1: (TS22, RNA in situ) PMID:14681479
- Sod1: (TS22, RNA in situ) PMID:14681479
- Acad9: (TS22, RNA in situ) PMID:14681479
- Calb2: (TS22, RNA in situ) PMID:17953485; (TS22, RNA in situ) PMID:14681479
- Npepps: (TS22, RNA in situ) PMID:14681479
- Nipbl: (TS22, RNA in situ) PMID:14681479
- Gria1: (TS22, RNA in situ) PMID:17953485; (TS22, RNA in situ) PMID:14681479
- Cad: (TS22, RNA in situ) PMID:14681479
- Jtb: (TS21, RNA in situ) PMID:41155247
- Fh1: (TS22, RNA in situ) PMID:14681479
- Ntm: (TS22, RNA in situ) PMID:14681479
- Gatm: (TS22, RNA in situ) PMID:14681479
- Cryaa: (TS22, RNA in situ) PMID:12466854
- Auts2: (TS22, RNA in situ) PMID:14681479
- Oat: (TS22, RNA in situ) PMID:14681479
- Cpe: (TS22, RNA in situ) PMID:14681479
- Fgf8: (TS15, RT-PCR) PMID:9013630; (TS16, RNA in situ) PMID:7583127; 21 more
- Ano1: (TS22, RNA in situ) PMID:14681479
- Fgf18: (TS15, RNA in situ) PMID:31290205; (TS22, RNA in situ) PMID:14681479; 1 more
- Odc1: (TS22, RNA in situ) PMID:14681479
- Anp32a: (TS22, RNA in situ) PMID:14681479
- Dhfr: (TS22, RNA in situ) PMID:14681479
- Mau2 (MAU2 sister chromatid cohesion factor): (TS22, RNA in situ) PMID:14681479
- Cyp51 (cytochrome P450, family 51): (TS22, RNA in situ) PMID:14681479
- Rpp14: (TS22, RNA in situ) PMID:14681479
- Foxd2: (TS22, RNA in situ) PMID:14681479
- Mir196a-2: (TS15, RNA in situ) PMID:16369549
- Plcb1 (phospholipase C, beta 1): (TS22, RNA in situ) PMID:14681479
- Ptprt: (TS22, RNA in situ) PMID:17953485; (TS22, RNA in situ) PMID:14681479
- Impa1: (TS22, RNA in situ) PMID:14681479
- Sema3c: (TS22, RNA in situ) PMID:14681479
- Ldb3: (TS22, RNA in situ) PMID:14681479
- Mgat4a: (TS22, RNA in situ) PMID:14681479
- Cdk2: (TS22, RNA in situ) PMID:14681479
- C1qtnf3: (TS23, RNA in situ) PMID:21267068
- Ppargc1a: (TS19, RT-PCR) PMID:37569637
- Nr2f6: (TS22, RNA in situ) PMID:14681479
- Bub1b (BUB1B, mitotic checkpoint serine/threonine kinase): (TS22, RNA in situ) PMID:14681479
- Cdc14a: (TS22, RNA in situ) PMID:14681479
- Syt3: (TS22, RNA in situ) PMID:14681479
- Crabp1: (TS22, RNA in situ) PMID:14681479; (TS17, RNA in situ) PMID:7780180; 1 more
- Meis1: (TS20, RT-PCR) PMID:33527978
- Srebf2: (TS19, RNA in situ) PMID:20059953
- Mafg: (TS22, RNA in situ) PMID:14681479
- Jarid2: (TS22, RNA in situ) PMID:14681479
- Wnt10a: (TS23, northern) PMID:8875992
- Hmox2: (TS22, RNA in situ) PMID:14681479
- Lmo2: (TS15, RNA in situ) PMID:20059953; (TS15, RNA in situ) PMID:24146773; 5 more
- Tmem131l: (TS22, RNA in situ) PMID:14681479; (TS22, RNA in situ) PMID:17953485
- Mgp: (TS22, RNA in situ) PMID:14681479
- Myom1 (myomesin 1): (TS22, RNA in situ) PMID:14681479
- Nudt21 (nudix hydrolase 21): (TS22, RNA in situ) PMID:14681479
- Pold3: (TS22, RNA in situ) PMID:14681479
- H2ac19: (TS23, RNA in situ) PMID:21267068
- Vcan: (TS20, RT-PCR) PMID:19998061; (TS17, RT-PCR) PMID:19998061; 2 more
- Ak4: (TS22, RNA in situ) PMID:14681479
- Bicral: (TS22, RNA in situ) PMID:14681479
- Helz2: (TS22, RNA in situ) PMID:14681479
- Adcy9: (TS22, RNA in situ) PMID:14681479
- Phactr2: (TS23, RNA in situ) PMID:21267068
- Tnnt2 (troponin T2, cardiac): (TS20, RNA in situ) PMID:11331973; (TS21, RNA in situ) PMID:11331973
- Mettl8: (TS23, RNA in situ) PMID:21267068
- Synj1: (TS22, RNA in situ) PMID:14681479
- Gale: (TS22, RNA in situ) PMID:14681479
- Fzd4: (TS22, RNA in situ) PMID:14681479
- Fgf2: (TS25, northern) PMID:2318343; (TS23, northern) PMID:2318343; 3 more
- Fzd9: (TS19, RNA in situ) PMID:35831952
- Cyp3a11: (TS22, RNA in situ) PMID:14681479
- Atp5f1c: (TS22, RNA in situ) PMID:14681479
- Ndufs4 (NADH:ubiquinone oxidoreductase core subunit S4): (TS22, RNA in situ) PMID:14681479
- Sulf2 (sulfatase 2): (TS19, RNA in situ) PMID:18213582; (TS17, RNA in situ) PMID:18213582; 1 more
- Chaf1b: (TS22, RNA in situ) PMID:12466854; (TS22, RNA in situ) PMID:14681479
- Sox11: (TS22, RNA in situ) PMID:14681479
- Wars2: (TS22, RNA in situ) PMID:14681479
- Dcn: (TS20, RT-PCR) PMID:19998061; (TS22, RNA in situ) PMID:14681479; 2 more
- Hlf: (TS22, RNA in situ) PMID:14681479
- Hnrnpu: (TS15, RNA in situ) PMID:14613977
- Nme7: (TS22, RNA in situ) PMID:14681479
- Srpk1: (TS22, RNA in situ) PMID:14681479
- Lynx1: (TS22, RNA in situ) PMID:14681479
- Tead3: (TS23, RNA in situ) PMID:9502435
- Dusp1: (TS22, RNA in situ) PMID:14681479
- Rgmb: (TS17, RNA in situ) PMID:15671031
- Pax6: (TS22, RNA in situ) PMID:17953485; (TS17, RT-PCR) PMID:30661984
- Cdh8: (TS22, RNA in situ) PMID:14681479; (TS22, RNA in situ) PMID:17953485
- Neo1 (neogenin): (TS22, RNA in situ) PMID:14681479
- Meox1: (TS15, RT-PCR) PMID:29555813; (TS17, RNA in situ) PMID:20059953; 4 more
- Dkk2: (TS22, RNA in situ) PMID:14681479
- Sik1: (TS15, RNA in situ) PMID:12466855; (TS22, RNA in situ) PMID:14681479
- Tcf12: (TS22, RNA in situ) PMID:14681479
- Gpd2: (TS22, RNA in situ) PMID:14681479
- Gdnf: (TS17, RNA in situ) PMID:8808409; (TS15, RNA in situ) PMID:8808409
- Gyg1: (TS22, RNA in situ) PMID:14681479
- Ikzf5: (TS20, knock-in reporter) PMID:24194600
- Fabp3: (TS22, RNA in situ) PMID:14681479
- Lhx9: (TS22, RNA in situ) PMID:14681479; (TS22, RNA in situ) PMID:17953485
- Parvb (parvin, beta): (TS22, RNA in situ) PMID:14681479
- Prpf40a: (TS22, RNA in situ) PMID:14681479
- Ctdsp2: (TS23, RNA in situ) PMID:21267068
- Reln: (TS22, RNA in situ) PMID:14681479
- Enpp1: (TS22, RNA in situ) PMID:14681479
- Acaa1a: (TS22, RNA in situ) PMID:14681479
- Jam2: (TS22, RNA in situ) PMID:14681479
- Notch2: (TS15, RNA in situ) PMID:20059953; (TS17, RNA in situ) PMID:17572911; 3 more
- Ncam2: (TS22, RNA in situ) PMID:14681479
- Pcdha: (TS22, RNA in situ) PMID:14681479
- Vamp2: (TS22, RNA in situ) PMID:14681479
- Lrrn1: (TS23, RNA in situ) PMID:21267068
- Ptprm: (TS22, RNA in situ) PMID:14681479; (TS23, RNA in situ) PMID:21267068
- Ldhc: (TS22, RNA in situ) PMID:14681479
- Dip2a: (TS22, RNA in situ) PMID:14681479
- Tenm4: (TS17, RNA in situ) PMID:12915301; (TS15, RNA in situ) PMID:12915301
- Pip4k2a: (TS22, RNA in situ) PMID:14681479
- Plp1: (TS22, RNA in situ) PMID:14681479
- Epha4: (TS17, RNA in situ) PMID:11747084; (TS22, RNA in situ) PMID:14681479
- Hprt1: (TS22, RNA in situ) PMID:14681479
- Itga5: (TS15, immunohistochemistry) PMID:9334279
- Gemin2: (TS19, RT-PCR) PMID:19998061; (TS17, RT-PCR) PMID:19998061; 1 more
- Myf5: (TS19, RT-PCR) PMID:10603349; (TS22, RNA in situ) PMID:14681479; 2 more
- Dll1 (delta like canonical Notch ligand 1): (TS15, RNA in situ) PMID:11900971; (TS15, RNA in situ) PMID:17116431; 3 more
- Itga3: (TS22, RNA in situ) PMID:14681479
- Galnt1: (TS22, RNA in situ) PMID:14681479
- Idi1 (isopentenyl-diphosphate delta isomerase): (TS22, RNA in situ) PMID:14681479
- Six1: (TS15, RNA in situ) PMID:20059953; (TS15, RNA in situ) PMID:24146773; 2 more
- Mpzl2: (TS16, RNA in situ) PMID:17362876
- Slc38a10: (TS22, RNA in situ) PMID:14681479
- Gss: (TS22, RNA in situ) PMID:14681479
- Pde1c: (TS22, RNA in situ) PMID:14681479; (TS22, RNA in situ) PMID:17953485
- Fstl1: (TS23, RNA in situ) PMID:21267068
- Pten: (TS22, RNA in situ) PMID:14681479
- Wt1: (TS27, RT-PCR) PMID:19998061; (TS24, RT-PCR) PMID:19998061; 4 more
- Irf6: (TS25, RT-PCR) PMID:30689861
- Mdh1: (TS22, RNA in situ) PMID:14681479
- Top2a: (TS22, RNA in situ) PMID:14681479
- Nxn: (TS20, knock-in reporter) PMID:24194600; (TS19, RNA in situ) PMID:9119370; 1 more
- Acadm: (TS22, RNA in situ) PMID:14681479
- Epha2: (TS15, RNA in situ) PMID:17576135; (TS15, knock-in reporter) PMID:11287184; 1 more
- Thbs4 (thrombospondin 4): (TS23, RNA in situ) PMID:21267068
- Nek7: (TS22, RNA in situ) PMID:14681479
- Adcyap1r1: (TS22, RT-PCR) PMID:8892388; (TS17, RT-PCR) PMID:8892388; 1 more
- Slit2: (TS22, RNA in situ) PMID:14681479
- Lsamp: (TS22, RNA in situ) PMID:14681479
- Adcy5 (adenylate cyclase 5): (TS22, RNA in situ) PMID:14681479
- Hes6: (TS22, RNA in situ) PMID:14681479
- Pde7a: (TS22, RNA in situ) PMID:14681479
- Spred2: (TS21, knock-in reporter) PMID:20882678; (TS19, knock-in reporter) PMID:20882678; 1 more
- Acot2: (TS22, RNA in situ) PMID:14681479
- Actr10: (TS22, RNA in situ) PMID:14681479
- Npr2: (TS22, RNA in situ) PMID:14681479
- S100a1: (TS21, RNA in situ) PMID:41155247
- Trit1: (TS22, RNA in situ) PMID:14681479
- Pdlim4: (TS15, RNA in situ) PMID:20059953; (TS15, RNA in situ) PMID:24146773; 4 more
- Dll3: (TS17, RNA in situ) PMID:10330372; (TS15, RNA in situ) PMID:9272948
- Gpx8: (TS23, RNA in situ) PMID:21267068; (TS22, RNA in situ) PMID:14681479
- Syne2: (TS22, RNA in situ) PMID:14681479
- Cry2: (TS22, RNA in situ) PMID:14681479
- Smad9: (TS15, RNA in situ) PMID:16765933
- Cdh3: (TS22, RNA in situ) PMID:14681479
- Rars1: (TS22, RNA in situ) PMID:14681479
- Cemip2: (TS22, RNA in situ) PMID:14681479; (TS22, RNA in situ) PMID:17953485
- Uncx: (TS15, RT-PCR) PMID:29555813; (TS15, RT-PCR) PMID:26237517; 2 more
- Mcm7: (TS22, RNA in situ) PMID:14681479
- Ube4b: (TS22, RNA in situ) PMID:14681479
- B3gat2: (TS22, RNA in situ) PMID:14681479
- Cited2: (TS22, RNA in situ) PMID:14681479
- Atp8a1: (TS22, RNA in situ) PMID:14681479
- Prmt2 (protein arginine N-methyltransferase 2): (TS22, RNA in situ) PMID:14681479
- Cox7c: (TS22, RNA in situ) PMID:14681479
- Rcan1: (TS22, RNA in situ) PMID:14681479
- Cmas: (TS22, RNA in situ) PMID:14681479
- Taf6l (TATA-box binding protein associated factor 6 like): (TS15, RT-PCR) PMID:28893950
- Mllt6: (TS17, knock-in reporter) PMID:21170927
- Ncor2: (TS17, RNA in situ) PMID:20059953; (TS17, RNA in situ) PMID:24146773; 4 more
- Lhx1 (LIM homeobox protein 1): (TS15, immunohistochemistry) PMID:16216236
- Agpat5: (TS22, RNA in situ) PMID:14681479
- Map2k2: (TS22, RNA in situ) PMID:14681479
- Pde4dip: (TS22, RNA in situ) PMID:14681479
- Aadac (arylacetamide deacetylase): (TS22, RNA in situ) PMID:14681479
- Foxf1 (forkhead box F1): (TS22, RNA in situ) PMID:14681479
- Mybbp1a: (TS22, RNA in situ) PMID:14681479
- Dusp9: (TS22, RNA in situ) PMID:14681479
- Tgm3: (TS22, RNA in situ) PMID:14681479
- Bhlhe22: (TS22, RNA in situ) PMID:14681479
- Smim11: (TS22, RNA in situ) PMID:14681479; (TS22, RNA in situ) PMID:12466854
- Dmrta2: (TS22, RNA in situ) PMID:14681479
- Psmc3: (TS22, RNA in situ) PMID:14681479
- Vps26c: (TS22, RNA in situ) PMID:12466854; (TS22, RNA in situ) PMID:14681479
- Ppil1 (peptidylprolyl isomerase (cyclophilin)-like 1): (TS23, RNA in situ) PMID:21267068
- Pcbp3: (TS22, RNA in situ) PMID:14681479
- Taf4: (TS15, RT-PCR) PMID:28893950
- Ezr (ezrin): (TS22, RNA in situ) PMID:14681479
- Nfix: (TS22, RNA in situ) PMID:14681479
- Thbs3: (TS25, RNA in situ) PMID:8400410
- Pde5a (phosphodiesterase 5A, cGMP-specific): (TS22, RNA in situ) PMID:14681479
- Runx3: (TS22, RNA in situ) PMID:14681479
- Dhcr24: (TS22, RNA in situ) PMID:14681479
- Dyrk1a: (TS22, RNA in situ) PMID:12466854
- Btg2: (TS17, RNA in situ) PMID:20059953; (TS17, RNA in situ) PMID:24146773; 8 more
- Pvalb: (TS22, RNA in situ) PMID:14681479
- Fzd2: (TS22, RNA in situ) PMID:17953485; (TS22, RNA in situ) PMID:14681479
- Trim71 (tripartite motif-containing 71): (TS17, immunohistochemistry) PMID:20824311; (TS17, knock-in reporter) PMID:25883935; 2 more
- Map3k12: (TS22, RNA in situ) PMID:14681479
- Guk1: (TS22, RNA in situ) PMID:14681479
- Zbtb16: (TS22, RNA in situ) PMID:14681479
- Ybx1: (TS17, RNA in situ) PMID:20059953; (TS17, RNA in situ) PMID:24146773
- Rbm11: (TS22, RNA in situ) PMID:14681479; (TS22, RNA in situ) PMID:12466854
- Cyp39a1 (cytochrome P450, family 39, subfamily a, polypeptide 1): (TS22, RNA in situ) PMID:14681479
- Mga: (TS15, RNA in situ) PMID:10601024; (TS16, RNA in situ) PMID:10601024; 1 more
- Six5: (TS22, RNA in situ) PMID:14681479
- C2cd2: (TS22, RNA in situ) PMID:12466854
- Slc6a8: (TS22, RNA in situ) PMID:14681479
- Klf4: (TS17, RT-PCR) PMID:26453549; (TS17, RNA in situ) PMID:26453549
- Meox2: (TS15, RT-PCR) PMID:26237517
- Cst6: (TS28, RT-PCR) PMID:12393798
- Ap2m1: (TS22, RNA in situ) PMID:14681479
- Pofut2: (TS22, RNA in situ) PMID:14681479; (TS22, RNA in situ) PMID:12466854
- Cd81: (TS22, RNA in situ) PMID:14681479
- Otud6b: (TS20, knock-in reporter) PMID:28343629
- Map2k4: (TS22, RNA in situ) PMID:14681479
- Pex14: (TS22, RNA in situ) PMID:14681479
- Loricrin: (TS21, RNA in situ) PMID:41155247
- Per2: (TS22, RNA in situ) PMID:14681479
- Kpna2: (TS22, RNA in situ) PMID:14681479
- Nf2: (TS22, RNA in situ) PMID:14681479
- Hsd3b8: (TS22, RNA in situ) PMID:14681479
- Kirrel2 (kirre like nephrin family adhesion molecule 2): (TS15, RNA in situ) PMID:30380057
- Impdh2: (TS22, RNA in situ) PMID:14681479
- Pds5a: (TS22, RNA in situ) PMID:14681479
- Zeb2: (TS19, RNA in situ) PMID:20059953; (TS22, RNA in situ) PMID:14681479; 1 more
- Plcl2: (TS22, RNA in situ) PMID:14681479
- Pmel: (TS19, RNA in situ) PMID:18397875; (TS22, RNA in situ) PMID:14681479
- S100a10: (TS21, RNA in situ) PMID:41155247; (TS22, RNA in situ) PMID:14681479
- Mapk6 (mitogen-activated protein kinase 6): (TS22, RNA in situ) PMID:14681479
- Tgtp2: (TS22, RNA in situ) PMID:14681479
- Zmiz1: (TS20, RNA in situ) PMID:18053775; (TS19, RNA in situ) PMID:18053775
- Kdm1b: (TS22, RNA in situ) PMID:14681479
- Tbx6: (TS17, western) PMID:15986483; (TS17, western) PMID:29084802; 10 more
- Irx3: (TS22, RNA in situ) PMID:14681479
- Nrcam: (TS22, RNA in situ) PMID:14681479
- Fzd3: (TS17, RNA in situ) PMID:16487141; (TS19, RNA in situ) PMID:35831952
- Il11ra1: (TS23, RNA in situ) PMID:21267068
- Pcdhga9: (TS23, RNA in situ) PMID:21267068
- Aplnr: (TS19, RNA in situ) PMID:17412318
- Pcyt2: (TS22, RNA in situ) PMID:14681479
- Cda: (TS22, RNA in situ) PMID:14681479
- Foxe3: (TS22, RNA in situ) PMID:14681479
- Entpd1: (TS22, RNA in situ) PMID:14681479
- Cbs: (TS17, RNA in situ) PMID:12588964; (TS15, RNA in situ) PMID:12588964; 2 more
- Esco2 (establishment of sister chromatid cohesion N-acetyltransferase 2): (TS22, RNA in situ) PMID:14681479
- Plxna3: (TS22, RNA in situ) PMID:14681479
- Sim2: (TS17, RT-PCR) PMID:19998061; (TS22, RNA in situ) PMID:14681479; 3 more
- Homer1: (TS22, RNA in situ) PMID:14681479
- Hsd3b9: (TS22, RNA in situ) PMID:14681479
- Hoxd12: (TS15, RNA in situ) PMID:24146773; (TS15, RNA in situ) PMID:20059953; 1 more
- Adcy6: (TS22, RNA in situ) PMID:14681479
- Oxtr: (TS20, knock-in reporter) PMID:24194600
- Uck2: (TS22, RNA in situ) PMID:14681479
- Gmps: (TS22, RNA in situ) PMID:14681479
- Chrna1: (TS23, RNA in situ) PMID:21267068
- Slc25a3: (TS22, RNA in situ) PMID:14681479
- Trip13: (TS22, RNA in situ) PMID:14681479
- Trim25: (TS22, RNA in situ) PMID:14681479
- Prdx2: (TS22, RNA in situ) PMID:14681479
- Glud1: (TS22, RNA in situ) PMID:14681479
- Gmds: (TS22, RNA in situ) PMID:14681479
- Morc3: (TS22, RNA in situ) PMID:12466854
- Chrm3: (TS22, RNA in situ) PMID:14681479
- Paxbp1: (TS22, RNA in situ) PMID:12466854; (TS22, RNA in situ) PMID:14681479
- Parp1: (TS24, western) PMID:29203883
- Cpd: (TS22, RNA in situ) PMID:14681479
- Setd4: (TS22, RNA in situ) PMID:12466854
- Csrp1: (TS22, RNA in situ) PMID:14681479
- Entpd6: (TS22, RNA in situ) PMID:14681479
- Ipo8 (importin 8): (TS15, RNA in situ) PMID:12781685
- Wnt3: (TS19, RNA in situ) PMID:35831952; (TS15, RNA in situ) PMID:35831952
- Pdgfrl: (TS23, RNA in situ) PMID:21267068
- Rnf10: (TS20, knock-in reporter) PMID:24194600
- Vip: (TS22, RNA in situ) PMID:14681479
- Vdac2: (TS22, RNA in situ) PMID:14681479
- Wnt5b: (TS22, RNA in situ) PMID:14681479; (TS17, RNA in situ) PMID:9415428; 3 more
- Ywhae: (TS22, RNA in situ) PMID:14681479
- Pdgfra: (TS22, RNA in situ) PMID:14681479
- Fendrr: (TS15, RT-PCR) PMID:23369715
- Ets2: (TS19, RNA in situ) PMID:20059953; (TS17, RNA in situ) PMID:20059953; 2 more
- Hsd11b1: (TS22, RNA in situ) PMID:14681479
- Prkab1: (TS20, knock-in reporter) PMID:24194600
- Cbx5: (TS22, RNA in situ) PMID:14681479
- Nfe2l2: (TS22, RNA in situ) PMID:14681479
- Cd38: (TS22, RNA in situ) PMID:14681479
- Mansc1: (TS22, RNA in situ) PMID:14681479
- Negr1: (TS21, RNA in situ) PMID:39349721; (TS22, RNA in situ) PMID:14681479
- Suv39h2: (TS22, RNA in situ) PMID:14681479
- Tenm2: (TS22, RNA in situ) PMID:17953485; (TS22, RNA in situ) PMID:14681479
- Acly (ATP citrate lyase): (TS22, RNA in situ) PMID:14681479
- Wnt10b (WNT family member 10B): (TS23, northern) PMID:8875992; (TS19, RNA in situ) PMID:35831952; 1 more
- Cpt2: (TS22, RNA in situ) PMID:14681479
- Slc25a21: (TS22, RNA in situ) PMID:14681479
- Hoxc8: (TS15, RNA in situ) PMID:15674821; (TS19, RT-PCR) PMID:20097160; 1 more
- Papola: (TS22, RNA in situ) PMID:14681479
- Ivd: (TS22, RNA in situ) PMID:14681479
- Ncoa6: (TS22, RNA in situ) PMID:14681479
- Syne1: (TS22, RNA in situ) PMID:14681479
- Hoxa11: (TS19, knock-in reporter) PMID:18942146; (TS15, knock-in reporter) PMID:18942146; 7 more
- Slc25a13: (TS17, RNA in situ) PMID:10610724
- Ocln: (TS22, RNA in situ) PMID:14681479
- Mvk: (TS22, RNA in situ) PMID:14681479
- Fzd8: (TS22, RNA in situ) PMID:17953485; (TS22, RNA in situ) PMID:14681479
- Prdx3: (TS22, RNA in situ) PMID:14681479
- Abl1: (TS22, RNA in situ) PMID:14681479
- Mef2a (myocyte enhancer factor 2A): (TS15, immunohistochemistry) PMID:8817457; (TS17, immunohistochemistry) PMID:8817457
- Lars1: (TS22, RNA in situ) PMID:14681479
- Nrk: (TS22, RNA in situ) PMID:14681479
- Tars1: (TS22, RNA in situ) PMID:14681479
- Ndufv3: (TS22, RNA in situ) PMID:12466854
- Eno1: (TS22, RNA in situ) PMID:14681479
- Lrp5: (TS22, RNA in situ) PMID:14681479; (TS22, RNA in situ) PMID:17953485
- Tcf7l2: (TS22, RNA in situ) PMID:14681479; (TS22, RNA in situ) PMID:17953485
- Cars1: (TS22, RNA in situ) PMID:14681479
- Fgfr4: (TS22, RNA in situ) PMID:14681479
- Yy1: (TS20, RNA in situ) PMID:10490658; (TS15, RNA in situ) PMID:10490658; 1 more
- Ptk7: (TS20, RNA in situ) PMID:15019986; (TS15, RNA in situ) PMID:15019986
- Tbx18: (TS15, RT-PCR) PMID:26237517
- Csf1r: (TS18, RT-PCR) PMID:10529424; (TS20, RT-PCR) PMID:10529424
- Rrp1b: (TS22, RNA in situ) PMID:12466854
- Drd2: (TS22, RNA in situ) PMID:14681479
- Ndufa9: (TS22, RNA in situ) PMID:14681479
- Nos1: (TS22, RNA in situ) PMID:14681479
- Kif5a: (TS22, RNA in situ) PMID:14681479
- Marcksl1 (MARCKS-like 1): (TS22, RNA in situ) PMID:14681479
- Cdh2 (cadherin 2): (TS20, RT-PCR) PMID:33527978; (TS22, RNA in situ) PMID:14681479
- Aire: (TS22, RNA in situ) PMID:14681479; (TS22, RNA in situ) PMID:12466854
- Cav1: (TS15, RNA in situ) PMID:12781685
- Sucla2: (TS22, RNA in situ) PMID:14681479
- Ppa1: (TS22, RNA in situ) PMID:14681479; (TS23, RNA in situ) PMID:21267068
- Gldc: (TS22, RNA in situ) PMID:14681479
- Nudt5: (TS22, RNA in situ) PMID:14681479
- Gal: (TS20, knock-in reporter) PMID:24194600
- Syt10: (TS22, RNA in situ) PMID:14681479
- Axl: (TS23, RNA in situ) PMID:21267068
- Slc3a1: (TS22, RNA in situ) PMID:14681479
- Or52e19b (olfactory receptor family 52 subfamily E member 19B): (TS17, immunohistochemistry) PMID:26116001
- Foxf2: (TS22, RNA in situ) PMID:14681479
- Fgf13 (fibroblast growth factor 13): (TS22, RNA in situ) PMID:14681479
- Nrp1: (TS19, immunohistochemistry) PMID:22025255
- Sec11a: (TS22, RNA in situ) PMID:14681479
- Smc3: (TS22, RNA in situ) PMID:14681479
- Foxc2: (TS17, RNA in situ) PMID:20059953; (TS17, RNA in situ) PMID:24146773; 6 more
- Hes1: (TS15, RNA in situ) PMID:24146773; (TS15, RNA in situ) PMID:20059953; 5 more
- Runx1: (TS22, RNA in situ) PMID:14681479
- Elf4: (TS22, RNA in situ) PMID:14681479
- Ckmt1: (TS22, RNA in situ) PMID:14681479
- Nelfa: (TS17, RNA in situ) PMID:20059953; (TS15, RNA in situ) PMID:20059953
- Pde1a: (TS22, RNA in situ) PMID:14681479
- Abcb10 (ATP-binding cassette, sub-family B member 10): (TS21, RNA in situ) PMID:10835348
- Chst2: (TS22, RNA in situ) PMID:14681479
- Treh: (TS22, RNA in situ) PMID:14681479
- Mthfd1l: (TS21, RNA in situ) PMID:19948730; (TS15, RNA in situ) PMID:19948730; 4 more
- AI606473: (TS22, RNA in situ) PMID:14681479
- Kyat1: (TS22, RNA in situ) PMID:14681479
- Fam114a2: (TS22, RNA in situ) PMID:14681479
- Spry1: (TS18, RNA in situ) PMID:12882970; (TS19, RNA in situ) PMID:10498682; 1 more
- Kif5b: (TS22, RNA in situ) PMID:14681479
- Sgk3: (TS22, RNA in situ) PMID:14681479
- Gjb2: (TS22, RNA in situ) PMID:14681479
- Cbr1: (TS22, RNA in situ) PMID:14681479; (TS22, RNA in situ) PMID:12466854
- Slc38a7: (TS22, RNA in situ) PMID:14681479
- Mupc: (TS22, RNA in situ) PMID:14681479
- Got2: (TS22, RNA in situ) PMID:14681479
- Ddc (dopa decarboxylase): (TS22, RNA in situ) PMID:14681479
- Hmgxb4: (TS28, RT-PCR) PMID:38644513
- Wnt3a: (TS17, RNA in situ) PMID:20801112; (TS17, RNA in situ) PMID:27453501; 8 more
- Igf2: (TS22, RNA in situ) PMID:14681479; (TS23, RNA in situ) PMID:21267068; 1 more
- Pdha1: (TS22, RNA in situ) PMID:14681479
- Wnt16: (TS15, RNA in situ) PMID:35831952; (TS19, RNA in situ) PMID:18364260; 1 more
- Hoxa2: (TS22, RNA in situ) PMID:14681479; (TS15, RNA in situ) PMID:8102800
- Plau: (TS22, RNA in situ) PMID:14681479
- Cox6c (cytochrome c oxidase subunit 6C): (TS22, RNA in situ) PMID:14681479
- Gmppb: (TS22, RNA in situ) PMID:14681479
- Skida1: (TS23, RNA in situ) PMID:21267068
- Dclk2: (TS22, RNA in situ) PMID:14681479
- Wwtr1: (TS23, RNA in situ) PMID:21267068
- Syncrip: (TS22, RNA in situ) PMID:14681479
- Hs3st2: (TS22, RNA in situ) PMID:14681479
- Dnm3os: (TS21, knock-in reporter) PMID:18985749
- Ca10: (TS22, RNA in situ) PMID:14681479
- Mapk1: (TS15, immunohistochemistry) PMID:12925581; (TS22, RNA in situ) PMID:14681479; 1 more
- Ak2: (TS22, RNA in situ) PMID:14681479
- Pde4d: (TS22, RNA in situ) PMID:14681479; (TS19, RNA in situ) PMID:24220334
- Ndufb6 (NADH:ubiquinone oxidoreductase subunit B6): (TS22, RNA in situ) PMID:14681479
- Ndrg3: (TS15, RNA in situ) PMID:10581191
- Acat2: (TS22, RNA in situ) PMID:14681479
- Ror1: (TS22, RNA in situ) PMID:14681479
- Dlx6: (TS22, RNA in situ) PMID:14681479
- Lrrc3: (TS22, RNA in situ) PMID:14681479
- Prim1: (TS22, RNA in situ) PMID:14681479
- Zbtb20: (TS22, RNA in situ) PMID:14681479; (TS22, RNA in situ) PMID:17953485
- Uqcrh: (TS22, RNA in situ) PMID:14681479
- Gabrb2: (TS22, RNA in situ) PMID:17953485; (TS22, RNA in situ) PMID:14681479
- Elavl1: (TS21, western) PMID:11103939; (TS24, western) PMID:11103939
- Zfpm1: (TS22, RNA in situ) PMID:14681479
- Foxa2 (forkhead box A2): (TS16, immunohistochemistry) PMID:9493826; (TS22, RNA in situ) PMID:14681479; 2 more
- Il11ra2: (TS23, RNA in situ) PMID:21267068
- Ugt2b34: (TS22, RNA in situ) PMID:14681479
- Nkx1-2: (TS19, RNA in situ) PMID:20059953; (TS15, RNA in situ) PMID:20059953; 2 more
- Dzip1 (DAZ interacting protein 1): (TS23, RNA in situ) PMID:21267068
- Cited1: (TS19, RNA in situ) PMID:20059953; (TS19, RNA in situ) PMID:24146773; 6 more
- Gata3: (TS22, RNA in situ) PMID:14681479
- T: (TS15, RT-PCR) PMID:10529424; (TS17, immunohistochemistry) PMID:8187635; 30 more
- F13a1: (TS22, RNA in situ) PMID:14681479
- Sema4g: (TS15, RNA in situ) PMID:10495281; (TS17, RNA in situ) PMID:10495281
- Btf3l4: (TS22, RNA in situ) PMID:14681479
- Etfdh (electron transferring flavoprotein, dehydrogenase): (TS22, RNA in situ) PMID:14681479
- Wnt6 (WNT family member 6): (TS19, RNA in situ) PMID:35831952; (TS15, RNA in situ) PMID:35831952; 1 more
- Nr2f2: (TS22, RNA in situ) PMID:14681479; (TS22, RNA in situ) PMID:7947324

Identifier: EMAPA:16748
Parent terms: is a appendage
Child terms with annotated genes: tail mesenchyme (608); tail nervous system (176); tail skeleton (202); tail surface ectoderm (14); tail blood vessel (4); tail skin (5); tail muscle (3)
